Organism: Homo sapiens
Source: DSigDB
Evidence: PubChem bioassay activity

Targets (1):
- YES1 (YES proto-oncogene 1, Src family tyrosine kinase): Potency 4.8732 uM

Compound: Regorafenib
